# V6L.pppa hermaphrodite

Organism: Caenorhabditis elegans
Source: WormBase anatomy annotations

Postembryonic large hypodermal syncytium, hermaphrodite

Genes expressed here (1):
- egl-5 (Homeobox protein egl-5): WBPaper00003426; WBPaper00005923

Identifier: WBbt:0004237
Parent terms: is a hyp7 precursor cell
